Organism: Sulfolobus acidocaldarius DSM 639
Source: iModulonDB, dataset modulome
Method: independent component analysis of an RNA expression compendium
Expression variance explained: 0.53%

Member genes:
- nadA (SACI_RS00105): quinolinate synthase NadA [Coenzyme transport and metabolism]
- rutB (SACI_RS02590): cysteine hydrolase [Secondary metabolites biosynthesis, transport, and catabolism]
- nadB (SACI_RS02620): NadB (NAD+) [Coenzyme transport and metabolism]
- abaF_2 (SACI_RS08270): MFS transporter [Amino acid transport and metabolism]

iModulon: Quinolinate iModulon
Category: Other Functional
